# ventricular myocardium

Organism: Danio rerio
Source: FishEnrichr library Anatomy GeneRIF
Set type: genes linked to the term through PubMed papers that mention both

Genes (11):
- nkx2.7 (NK2 transcription factor related 7)
- dusp6 (dual specificity phosphatase 6)
- kdm6ba (lysine demethylase 6Ba)
- serpine1 (serpin peptidase inhibitor, clade E (nexin, plasminogen activator inhibitor type 1), member 1)
- isl1a (ISL LIM homeobox 1a)
- kdm6bb (lysine demethylase 6B b)
- tp53 (tumor protein p53)
- nkx2-5 (NK2 homeobox 5)
- notch1a (notch receptor 1a)
- calr (calreticulin)
- tbx5a (T-box transcription factor 5a)
